Organism: Rattus norvegicus
Source: Gene Ontology annotations
Aspect: biological process
Evidence codes: IEA electronic annotation; ISO sequence orthology; ISS sequence or structural similarity

Genes annotated directly (4):
- Slamf7 (SLAM family member 7): acts upstream of or within, ISO
- Sh2d1b2 (SH2 domain containing 1B2): acts upstream of or within, ISO
- Lep (leptin): involved in, ISS; IEA; ISO
- Dcaf15 (DDB1 and CUL4 associated factor 15): involved in, IEA; ISO

Further genes annotated to more specific terms (42):
Pglyrp1 Rasgrp1 Lgals5 LOC134485743 Mill1 Clnk Fcgr3a Flt3lg RT1-A2 Il12rb1 Rhbdd3 Il12rb2 Hps1 Il18 Ptpn22 Il12b Gas6 Il12a Havcr2 Axl Ticam1 Il15ra Il21 Bloc1s3 Pglyrp3
Zbtb1 Lyst Fgr Pglyrp2 Clec12a AABR07028902.1 Mir130a Zfp683 Tox Pibf1 Stat5b Pglyrp4 Tyrobp Stat5a Prdm1 Il15 Il23a

GO term: regulation of natural killer cell activation
Any process that modulates the frequency, rate or extent of natural killer cell activation.
Identifier: GO:0032814
Synonyms: regulation of NK cell activation
Parent terms: is a regulation of lymphocyte activation
Regulates: regulates natural killer cell activation
Child terms with annotated genes: negative regulation of natural killer cell activation (14); positive regulation of natural killer cell activation (26); regulation of natural killer cell proliferation (13); regulation of natural killer cell differentiation (19)
